# STAT3 (signal transducer and activator of transcription 3)

Organism: Homo sapiens
Source: ChEA3 tissue library, innate immunity
Content: genes co-expressed with the factor in samples of this tissue

Co-expressed genes (300):
ZNFX1, XRN1, DDX60, STAT2, HERC5, EPSTI1, IFIT5, PLSCR1, IFIH1, PARP14, TAP1, CMPK2, LAP3, SLAMF7, CCSER2, DHX58, DTX3L, TDRD7, DENND5A, MX2, GTPBP1, HERC6, CD274, TRANK1, CYRIA,
IL7, APOL6, ABTB2, CASP7, USP18, XAF1, CNP, IFIT3, SWT1, SP110, HELZ2, OAS3, CMTR1, SERPINB9, CFLAR, RAPGEF2, RNF19B, RUBCN, NAMPT, GCH1, TRIM5, RNF213, ELMO2, HAPLN3, PML,
ZNF200, IL15RA, PARP9, IRF2, BIRC2, PI4K2B, MEFV, ARAP2, RNF144B, TOR1B, FSD1L, TNFAIP3, SAMSN1, IL2RA, NFKB1, PDGFRL, DCP1A, GBP1, STOM, ELK1, STAT4, CASP5, PDE4B, CGAS, STX17,
PTPN1, RBMXL1, MX1, PNRC1, RBM43, RSAD2, RP2, AMBRA1, HESX1, NCOA7, UBE2L6, FBXO6, TRIM26, N4BP2L1, RELA, RPS6KC1, CD38, CLIC4, LIMK2, VRK2, SP100, IDO1, OASL, MASTL, APOL1,
TRAF3IP2, PHF11, CR1L, PFKFB3, TRIM22, IFI44, ZHX2, RTCB, GBP4, ATXN7L1, JAK2, OAS2, RFTN1, OAS1, GRAMD1A, IL10RA, SLFN5, PARP12, ARHGEF11, MAML2, PLAGL1, B4GALT5, RIGI, RHBDF2, HIVEP2,
ABI1, TRAF1, HDX, CD80, OTUD4P1, MCOLN2, CYLD, TRIM25, TAP2, DDX60L, GPR132, DYNLT1, BCL2L13, SOCS3, NMI, AIDA, IFIT2, RBM7, SOD2, EIF2AK2, SHFL, GAB2, KDM6A, IRF1, CCR7,
N4BP1, TINF2, ELOVL7, SPATA13, TNFAIP2, SP140L, ZNRF2, CFB, TNIP3, IFI35, IRF9, TLK2, NT5C3A, ANO7L1, TMEM268, BLZF1, GS1-114I9.3, MOV10, PPP1R15B, CLIP1, ARL5B, PHACTR4, SMTNL1, CH17-472G23.4, IL15,
PCGF5, PTPN2, NOD1, IFIT1, NOCT, GBP2, UBE2Z, TECPR2, PRLR, TMEM140, MAMLD1, NBN, RNF31, GBP1P1, HLA-F, BATF2, PNPT1, ACVR1B, CMAHP, PELI1, CD40, PANX1, APOL2, BAZ1A, HIF1A,
C3orf38, TBC1D22B, RIPK1, PPP3CC, RALGAPA1P1, ATP10A, DSE, IFIT1P1, TRAFD1, AZI2, CASP10, ACOD1, USP42, SLC9A8, BTG3, RTP4, XXBAC-BPG246D15.9, TBK1, SBNO2, ISG20, EPG5, FAS, NDST2, NECTIN2, PLAGL2,
MUC1, HBP1, PLA2G4A, ANTXR2, DUSP5, NABP1, TENT4A, RIPOR3, PARP10, GK, OPTN, ZFYVE1, TICAM2, PARP11, AQP9, ACOT9, TTC38, CEP135, DENND4A, GBP3, MYO1G, ELF4, DNAJB6, IL1RN, GJB2,
TMEM63B, BTN2A1, TRIM14, PCNX1, FHIP2A, GNE, STRIP2, GRAMD2B, SLC41A2, WDR86, WARS1, NFKB2, FOXO3, MICB, USP6NL, CYP7B1, ZC3H12A, ETV7, BACH1, TNIP1, STAT1, LRRFIP2, SLAMF1, HCG4P11, SOCS1,
TFG, AIM2, PALM2AKAP2, TMEM106A, TMEM131, NIBAN1, SLC25A28, IL27, MMAA, LSS, CASP4, TRGC1, CD44, PTGIR, AC234582.1, TANK, SIAH2, JAK3, BTN3A3, FAM177A1, RASA2, CARINH, XBP1, TRIP10, ZC3HAV1
